microRNA set: intermediate-density lipoprotein particle clearance (GO:0071831)
Species: Homo sapiens
Database: miEAA, GO Annotations indirect mature

microRNAs (3):
hsa-miR-199a-5p, hsa-miR-1908-5p, hsa-miR-199a-3p
